# efl-1 (E2F/DP family winged-helix DNA-binding domain-containing protein) (part 2 of 3)

Organism: Caenorhabditis elegans
Source: GTRD 18.06
Method: at least one ChIP-seq meta-cluster of the factor in the promoter, -1000 to +100 bp from the transcription start site

Bound genes, continued:
F26E4.14, F26E4.16, F26E4.17, F26E4.3, F26E4.4, F26E4.7, F26F12.3, F26F2.7, F26F4.14, F26F4.8, F26F4.9, F26G1.1, F26G5.1, F26H11.4, F26H9.5, F27B3.7, F27C1.17, F27C1.2, F27D4.4, F27D4.7, F28C1.1, F28C1.12, F28C10.3, F28C6.11, F28D1.13,
F28F5.t1, F28F8.11, F28F8.12, F28F8.7, F28F8.9, F28F8.t2, F28F8.t3, F28F8.t4, F28F9.3, F28H6.4, F28H6.7, F28H6.9, F28H6.t1, F29A7.3, F29A7.4, F29A7.6, F29B9.11, F29C4.12, F29C4.9, F29C4.t1, F29D10.6, F29D10.7, F29G9.10, F29G9.11, F30A10.16,
F30A10.9, F30F8.1, F30H5.4, F31B12.3, F31B12.6, F31B12.t1, F31B9.3, F31D4.2, F31D5.6, F31E3.10, F31E3.12, F31E3.6, F31E3.8, F31E8.12, F31E8.13, F31E8.17, F31E8.20, F31E8.8, F31E9.6, F31F6.1, F31F6.3, F31F7.5, F31F7.6, F32A11.1, F32A11.5,
F32A6.12, F32A6.t1, F32B4.t1, F32B5.7, F32B5.9, F32B6.14, F32D1.3, F32D1.7, F32D8.12, F32D8.13, F32D8.14, F32D8.5, F32E10.10, F32H2.10, F33C8.7, F33C8.9, F33D11.13, F33D11.15, F33D11.t2, F33E11.2, F33G12.7, F33G12.t1, F33H2.2, F33H2.3, F34D10.3,
F34D10.4, F34H10.7, F34H10.t1, F35A5.10, F35A5.8, F35A5.t1, F35C11.10, F35C11.11, F35C11.5, F35C11.7, F35C5.1, F35C8.8, F35C8.9, F35D11.12, F35D11.4, F35F10.1, F35F11.4, F35G12.7, F35G2.3, F35H12.1, F35H8.10, F35H8.t1, F36A2.7, F36A2.9, F36D3.1,
F36D4.10, F36D4.4, F36D4.5, F36D4.t2, F36G9.4, F36H1.13, F36H1.14, F36H1.17, F36H12.14, F36H12.65, F36H12.66, F37A4.1, F37A4.2, F37A8.1, F37B4.10, F37C4.5, F37D6.3, F37F2.2, F37F2.4, F37H8.6, F38A1.17, F38A1.8, F38A5.2, F38B7.13, F38B7.15,
F38B7.16, F38B7.3, F38E1.6, F38E11.10, F38E11.14, F38E11.9, F38E9.8, F38G1.5, F38G1.t1, F38G1.t2, F38H4.15, F38H4.16, F39B2.13, F39B2.14, F39B2.3, F39C12.1, F39E9.10, F39G3.3, F39H11.1, F39H2.3, F40A3.6, F40B5.2, F40D4.17, F40F11.3, F40F11.5,
F40F12.9, F40F4.7, F40F8.1, F40F8.11, F40F9.14, F40F9.15, F40G12.11, F40H3.1, F40H3.14, F40H3.16, F40H3.8, F41A4.3, F41A4.t1, F41B5.1, F41D3.16, F41D9.15, F41D9.t1, F41D9.t2, F41D9.t3, F41H10.3, F41H10.4, F42A10.12, F42A10.5, F42A10.t1, F42A10.t2,
F42A6.6, F42A9.8, F42C5.12, F42C5.14, F42C5.16, F42C5.4, F42D1.t1, F42F12.14, F42F12.t1, F42G2.10, F42G2.9, F42G2.t1, F42G8.16, F42H10.10, F42H10.14, F42H10.16, F42H10.17, F42H10.2, F42H10.6, F42H10.t1, F43A11.8, F43C11.14, F43C11.6, F43C9.5, F43C9.t1,
F43D2.10, F43D2.2, F43E2.1, F43G6.10, F43G6.16, F43G6.3, F43G6.7, F43G6.8, F43G9.16, F43H9.3, F44A2.10, F44A2.t1, F44B9.11, F44B9.8, F44E2.3, F44E2.7, F44E2.8, F44E2.9, F44E5.10, F44E5.13, F44E5.14, F44E5.4, F44E5.5, F44E5.6, F44E5.7,
F44E7.13, F44E7.17, F44E7.4, F44E7.5, F44E7.9, F44G4.3, F45B8.9, F45E12.5, F45E4.6, F45F2.10, F46B6.15, F46C3.4, F46C5.9, F46E10.15, F46E10.3, F46F11.7, F46F3.10, F46F3.6, F46G11.19, F46G11.t1, F46G11.t2, F46H5.2, F46H5.3, F47B10.11, F47B10.12,
F47B8.3, F47D12.9, F47E1.13, F47E1.t1, F47F6.13, F47F6.15, F47G4.13, F47G4.9, F47G6.t1, F47G9.6, F48A11.4, F48C1.6, F48E3.t1, F48E8.8, F48F7.6, F48G7.4, F49B2.8, F49C12.12, F49C12.9, F49C5.14, F49C5.15, F49C5.t2, F49C5.t4, F49D11.12, F49D11.13,
F49D11.t1, F49D11.t2, F49E2.5, F49E8.7, F52B11.5, F52C12.2, F52C12.6, F52C6.12, F52C6.13, F52C9.10, F52C9.t1, F52D10.12, F52D10.7, F52D2.12, F52E10.7, F52E10.8, F52E10.t5, F52H2.10, F52H2.14, F52H2.5, F52H2.t1, F52H2.t2, F53A2.9, F53B2.8, F53C11.5,
F53C3.6, F53E10.1, F53E10.6, F53E4.1, F53F10.7, F53F4.12, F53F8.10, F53F8.3, F53F8.5, F53F8.t1, F53G12.12, F53G12.16, F53G12.17, F53G12.9, F53H1.3, F53H1.4, F53H4.4, F53H4.6, F54A3.10, F54A3.6, F54B11.5, F54C4.4, F54C9.12, F54C9.14, F54C9.16,
F54C9.17, F54C9.9, F54D10.5, F54D10.7, F54D11.3, F54D11.4, F54D12.13, F54D12.16, F54D12.18, F54D5.2, F54D5.21, F54D5.22, F54D5.5, F54D5.7, F54D5.9, F54D8.6, F54D8.7, F54D8.8, F54E12.2, F54E2.1, F54E4.11, F54E4.14, F54E4.17, F54E7.10, F54E7.11,
F54F11.6, F54F7.12, F54F7.t1, F54F7.t2, F54G2.1, F54G2.2, F54H12.9, F54H5.10, F55A11.1, F55A11.10, F55A11.11, F55A11.13, F55A11.4, F55A11.7, F55A11.8, F55A12.11, F55A12.13, F55A12.14, F55A12.15, F55A3.7, F55A8.4, F55C10.8, F55D12.1, F55D12.5, F55E10.10,
F55E10.9, F55F10.1, F55F3.6, F55F3.8, F55F3.t2, F55F8.3, F55G1.6, F55G7.1, F55G7.6, F55G7.t1, F55G7.t2, F55H12.7, F56A11.5, F56A8.10, F56A8.3, F56A8.9, F56B3.11, F56B3.3, F56B3.4, F56C11.3, F56C3.t1, F56C9.10, F56C9.3, F56C9.6, F56D1.14,
F56D1.8, F56D12.10, F56D12.11, F56D2.2, F56D5.4, F56F11.2, F56F11.4, F56F11.7, F56F3.10, F56F3.11, F56F3.t1, F56F4.10, F56F4.11, F56F4.t1, F56F4.t2, F56G4.6, F56H9.2, F57A10.2, F57A10.4, F57A8.1, F57A8.9, F57B10.17, F57B9.1, F57C2.5, F57C9.4,
F57F5.t1, F57G12.1, F57G12.6, F57H12.10, F58A3.6, F58A4.2, F58A4.6, F58B3.6, F58D5.13, F58D5.9, F58D5.t1, F58E2.3, F58E2.4, F58E2.8, F58F12.1, F58G1.11, F58G1.2, F58H1.3, F59A2.5, F59A3.14, F59A3.7, F59A6.11, F59A7.8, F59B1.8, F59B10.7,
F59C12.10, F59C12.11, F59C12.7, F59C12.9, F59C12.t2, F59C12.t3, F59C6.15, F59C6.17, F59C6.18, F59C6.19, F59D12.13, F59E12.14, F59F5.9, fahd-1, famh-136, fan-1, far-4, farl-11, fars-1, fars-3, fat-3, fau-1, fbp-1, fbxa-10, fbxa-106,
fbxa-11, fbxa-111, fbxa-123, fbxa-124, fbxa-128, fbxa-13, fbxa-141, fbxa-145, fbxa-146, fbxa-150, fbxa-167, fbxa-215, fbxa-218, fbxa-24, fbxa-26, fbxa-3, fbxa-34, fbxa-37, fbxa-39, fbxa-4, fbxa-63, fbxa-64, fbxa-65, fbxa-66, fbxa-67,
fbxa-76, fbxa-77, fbxa-90, fbxb-58, fbxb-69, fbxb-85, fbxb-88, fbxb-97, fbxc-14, fbxc-19, fbxc-23, fbxc-33, fbxc-39, fbxc-41, fbxc-44, fbxc-50, fbxc-54, fbxl-2, fbxl-3, fcd-2, fce-2, fcho-1, fdx-2, fem-1, fem-2,
fem-3, fib-1, fic-1, figl-1, fil-1, fip-1, fipp-1, fipr-17, fitm-2, fkb-1, fkb-2, fkb-6, fkb-7, fkh-7, flap-1, flcn-1, fld-1, fli-1, flp-23, fmo-5, fncm-1, fnta-1, fntb-1, fog-1, folt-1,
frg-1, frl-1, frm-1, frm-10, frpr-14, ftn-1, ftt-2, fubl-1, fubl-2, fubl-3, fum-1, fust-1, fzo-1, fzy-1, gad-1, gap-3, garr-1, gars-1, gasr-8, gbas-1, gbb-2, gcc-1, gck-1, gck-2, gclm-1,
gcn-1, gcn-2, gcna-1, gcp-2.1, gcsh-2, gcy-28, gcy-33, gcy-35, gdh-1, gdi-1, gei-14, gei-4, gei-6, gen-1, gex-2, gex-3, gex-4, gex-5, gfat-1, gfat-2, gfi-3, gfl-1, gfm-1, gfrl-1, ggtb-1,
gid-1, gid-7, gid-8, git-1, gkow-1, gla-3, glam-1, glb-1, gld-2, gld-3, gldi-1, gldi-2, gldi-4, gldi-5, gldi-7, gldi-8, gldr-2, glel-1, glh-2, glh-4, glit-1, gln-5, gln-6, glo-4, glp-1,
glp-4, glr-6, glrx-10, gly-5, gly-7, gly-9, gmeb-1, gmn-1, gmpr-1, gmps-1, gna-1, gob-1, golg-2, golg-4, gon-14, gon-4, got-2.2, gpa-1, gpa-7, gpa-9, gpaa-1, gpap-1, gpb-2, gpc-2, gpd-1,
gpd-4, gpdh-2, gphr-1, gpi-1, gpr-1, gpr-158, gpr-2, gpx-5, gras-1, grif-1, grk-1, grld-1, grp-1, grwd-1, gsa-1, gskl-1, gskl-2, gsox-1, gsp-2, gsr-1, gss-1, gst-27, gst-30, gst-33, gst-43,
gst-44, gst-5, gst-7, gsy-1, gtap-2, gtbp-1, gtf-2E2, gtf-2H3, gtsf-1, guk-1, gut-2, gyf-1, gyg-2, H01A20.3, H04D03.2, H04D03.5, H04M03.3, H05C05.1, H05C05.4, H05L14.2, H06A10.3, H06A10.t1, H06I04.11, H06I04.12, H06I04.13,
H06I04.3, H06I04.8, H06I04.9, H08J11.11, H08J11.13, H08J11.t3, H08J11.t4, H08J11.t5, H09I01.2, H09I01.4, H10E21.1, H12I13.5, H14A12.3, H14A12.8, H14E04.2, H20J04.6, H21P03.5, H27M09.5, H27M09.6, H28G03.9, H35B03.2, H35N09.2, H36N01.1, H36N01.4, H37A05.6,
H38K22.8, H41C03.3, hach-1, hadb-1, haf-2, haf-3, haf-6, haf-7, hal-2, ham-3, haps-1, hars-1, hasp-1, hat-1, hcf-1, hcp-1, hcp-2, hcp-3, hcp-4, hcp-6, hda-1, hda-11, hda-6, hecd-1, hecw-1,
hel-1, herc-1, herd-1, hex-3, hgap-1, hgap-2, hgo-1, hgrs-1, hif-1, hil-2, hil-4, hil-7, him-1, him-10, him-14, him-17, him-19, him-3, him-6, hinf-1, hint-3, hip-1, hira-1, his-24, his-3,
his-31, his-32, his-35, his-37, his-4, his-41, his-42, his-48, his-5, his-58, his-59, his-6, his-60, his-61, his-62, his-63, his-64, his-65, his-66, his-67, his-68, his-72, his-74, hlh-1, hlh-11,
hlh-30, hmg-1.1, hmg-1.2, hmg-11, hmg-12, hmg-20, hmg-3, hmg-4, hmg-6, hmgr-1, hmgs-1, hop-1, hphd-1, hpo-10, hpo-11, hpo-12, hpo-18, hpo-29, hpo-32, hpo-35, hpo-8, hpo-9, hpr-17, hpr-9, hrde-1,
hrde-4, hrpa-1, hrpf-1, hrpf-2, hrpk-1, hrpl-1, hrpr-1, hrpu-1, hrpu-2, hsb-1, hsd-2, hsf-2, hsp-1, hsp-110, hsp-16.2, hsp-16.41, hsp-3, hsp-4, hsp-6, hsp-60, hsp-90, hsr-9, hst-1, hst-2, hst-6,
htz-1, hum-2, hus-1, hut-1, hxk-1, hxk-2, hxk-3, hyl-2, hyls-1, iars-1, icd-1, icd-2, icl-1, icln-1, icp-1, ida-1, idh-1, idh-2, idha-1, idhb-1, idhg-1, idhg-2, idpp-5, ifbp-1, ife-2,
ife-3, ifet-1, iff-1, iff-2, iffb-1, ifg-1, ift-43, ift-81, ify-1, ikke-1, ile-1, ile-2, ilkp-1, ima-1, ima-2, ima-3, imb-1, imb-2, imb-3, immp-1, immt-1, immt-2, imp-1, imp-2, imp-3,
impt-1, inf-1, ing-3, inos-1, ins-36, ins-39, inso-1, intk-1, ints-1, ints-11, ints-2, ints-3, ints-4, ints-5, ints-6, ints-8, ints-9, inx-13, inx-14, inx-22, inx-7, ipla-1, ipla-2, ipla-7, ippk-1,
ire-1, irg-2, iscu-1, islo-1, isp-1, istr-1, isw-1, isy-1, itsn-1, ivd-1, ivns-1, ivph-3, JC8.17, JC8.7, jhdm-1, jmjc-1, jmjd-1.2, jmjd-4, jtr-1, jun-1, K01A11.3, K01A11.8, K01A12.9, K01A12.t2, K01A12.t4,
K01A12.t5, K01A2.10, K01C8.11, K01C8.2, K01D12.18, K01D12.8, K01G5.10, K01G5.11, K02A11.11, K02A11.12, K02A11.6, K02A11.9, K02A4.4, K02A4.9, K02A4.t1, K02A6.3, K02B12.11, K02B12.t1, K02C4.2, K02C4.7, K02C4.8, K02D10.4, K02D10.8, K02D7.8, K02D7.t1,
K02E2.11, K02E2.12, K02E2.6, K02E7.12, K02E7.4, K02F2.11, K02F2.5, K02F2.8, K02F3.2, K02F6.7, K02G10.14, K02G10.9, K02H11.9, K03B8.18, K03B8.t1, K03H1.19, K03H1.7, K04A8.t2, K04A8.t3, K04B12.2, K04B12.8, K04C1.2, K04C1.5, K04C2.10, K04C2.11,
K04C2.2, K04C2.8, K04C2.9, K04C2.t1, K04C2.t2, K04C2.t3, K04D7.17, K04F10.1, K04F10.3, K04F10.7, K04G2.15, K04G2.7, K04G7.1, K04H4.12, K05C4.2, K05C4.4, K05C4.7, K05C4.8, K05F1.6, K06A4.13, K06A4.t1, K06A5.2, K06A5.3, K06B9.2, K06G5.6,
K06H7.2, K06H7.7, K07A1.10, K07A1.13, K07A1.15, K07A1.19, K07A1.3, K07A1.t1, K07A9.5, K07B1.4, K07B1.7, K07C10.2, K07C10.5, K07C10.6, K07C10.t1, K07C11.11, K07C5.11, K07C5.13, K07C5.2, K07C5.3, K07D4.1, K07D4.2, K07E3.1, K07E8.13, K07E8.7,
K07H8.14, K08A2.14, K08B12.6, K08B4.5, K08B5.4, K08B5.t2, K08D10.13, K08D12.3, K08E4.2, K08E4.3, K08E7.11, K08E7.t1, K08F11.6, K08F11.7, K08F4.14, K08F4.3, K08F9.4, K08H10.11, K09A11.t1, K09B11.12, K09C6.12, K09C6.2, K09C8.11, K09C8.t1, K09D9.12,
K09E3.2, K09F6.10, K09F6.13, K09G1.1, K09H11.16, K09H11.9, K09H9.5, K10B2.4, K10B3.5, K10B4.3, K10D2.5, K10H10.11, K11C4.6, K11D12.13, K11D2.4, K11D9.7, K11E4.11, K11E4.t1, K11H12.1, K11H12.12, K11H12.13, K11H12.8, K11H12.t1, K11H3.11, K11H3.9,
K11H3.t2, K12B6.8, K12C11.1, K12D12.5, K12H4.10, K12H4.11, K12H4.5, K12H4.t1, K12H6.12, K12H6.6, kars-1, kbp-1, kbp-3, kbp-4, kbp-5, kbrl-1, kcc-2, kcmf-1, kel-1, kel-3, kgb-1, kin-1, kin-10, kin-14, kin-29,
kin-3, kin-32, kin-35, kin-4, klc-1, kle-2, klp-10, klp-11, klp-13, klp-15, klp-16, klp-18, klp-19, klp-20, klp-7, knl-1, knl-2, knl-3, krr-1, kup-1, kvs-3, lab-1, lact-3, lact-9, larp-1,
larp-5, lbp-4, lbp-9, lcmt-1, ldh-1, ldp-1, lea-1, lec-1, lec-4, lelo-1, lelo-2, lelo-4, lem-2, lem-3, lem-4, lep-2, let-391, let-418, let-49, let-504, let-607, let-630, let-70, let-711, let-716,
let-754, let-858, let-92, let-99, lev-9, lex-1, lgc-11, lgc-52, lgg-1, lgg-2, lgg-3, lgl-1, lhgd-1, lhpp-1, lias-1, lid-1, lido-13, lido-4, lido-7, lido-9, lig-1, lig-4, lim-8, lin-12, lin-13,
lin-15B, lin-23, lin-25, lin-28, lin-29, lin-35, lin-36, lin-38, lin-40, lin-44, lin-45, lin-46, lin-49, lin-5, lin-52, lin-53, lin-54, lin-59, lin-61, lin-66, lin-7, lin-8, lin-9, linc-108, linc-109,
linc-11, linc-118, linc-126, linc-131, linc-143, linc-153, linc-18, linc-2, linc-27, linc-33, linc-35, linc-4, linc-44, linc-60, linc-63, linc-73, linc-74, linc-78, linc-8, linc-81, linc-82, linc-84, linc-91, linc-92, lip-1,
lipl-7, lipt-1, lir-2, lir-3, lis-1, lit-1, LLC1.120, lmd-1, lmd-2, lmd-3, lmn-1, lmp-1, lmtr-3, lnp-1, lntl-1, lonp-1, lotr-1, lpd-2, lpd-3, lpd-5, lpd-6, lpd-7, lpd-9, lrg-1, lrk-1,
lron-10, lron-8, lrpr-1, lsd-1, lsl-1, lsm-1, lsm-3, lsm-4, lsm-5, lsm-6, lsm-7, lst-1, lst-4, lst-5, lst-6, lsy-12, lsy-13, lsy-2, lsy-22, lsy-27, ltah-1.1, ltd-1, luc-7L3, M01E10.t1, M01E5.2,
M01E5.4, M01E5.t1, M01F1.4, M01F1.8, M01F1.9, M01G5.1, M01H9.3, M02B7.2, M02B7.7, M02D8.3, M02E1.1, M02F4.t1, M02F4.t2, M03A1.11, M03A1.12, M03A1.t1, M03A1.t2, M03C11.3, M03D4.78, M03F4.12, M04B2.11, M04B2.12, M04B2.4, M04F3.2, M04F3.4,
M04F3.5, M106.6, M106.8, M110.3, M117.12, M117.3, M142.5, M163.11, M163.12, M163.13, M163.15, M163.19, M163.20, M163.t2, M18.6, M28.13, M57.1, M57.t1, M60.4, M7.15, M70.5, M79.11, M79.14, M88.10, maa-1,
mab-20, maco-1, madd-3, madf-10, madf-11, madf-2, madf-6, madf-8, madf-9, maea-1, mafr-1, mag-1, mage-1, magu-1, mai-2, mak-2, malt-1, mam-2, manf-1, mans-3, mans-4, maph-1.1, maph-1.2, maph-1.3, marb-1,
marc-3, marc-6, mars-1, mask-1, mat-1, math-1, math-2, math-33, mau-2, mbd-2, mbf-1, mbk-1, mboa-6, mboa-7, mbtr-1, mca-3, mccc-1, mcd-1, mce-1, mcm-10, mcm-2, mcm-3, mcm-3AP, mcm-4, mcm-5,
mcm-6, mcm-7, mcrs-1, mct-5, mdf-1, mdf-2, mdh-1, mdh-2, mdl-1, mdt-1.2, mdt-17, mdt-18, mdt-19, mdt-22, mdt-26, mdt-6, mdt-9, mec-6, mecr-1, mef-2, meg-1, meg-3, meg-4, mei-1, mei-2,
mekk-3, mel-26, mel-28, mel-32, mel-46, melo-1, melo-2, memb-1, memb-2, memi-1, memi-2, memi-3, men-1, mep-1, mes-2, mes-4, mes-6, mesp-1, met-1, metl-1, metl-17, metl-2, metl-6, metl-9, metr-1,
mett-10, mev-1, mex-1, mex-3, mex-5, mex-6, mfap-1, mff-2, mfsd-13.1, mgrn-1, mib-1, mics-1, micu-1, micu-3, mif-1, mif-3, mig-22, mig-38, mig-5, miga-1, mip-1, mir-1831, mir-1832.1, mir-1832.2, mir-2207,
mir-2213, mir-2214, mir-2216, mir-2218.1, mir-2218.2, mir-228, mir-229, mir-250, mir-253, mir-35, mir-353, mir-354, mir-36, mir-37, mir-38, mir-39, mir-40, mir-41, mir-42, mir-43, mir-44, mir-4929, mir-4932, mir-4934, mir-4936,
mir-51, mir-52, mir-53, mir-54, mir-55, mir-5549, mir-5551, mir-5593.2, mir-5595, mir-56, mir-61, mir-64, mir-65, mir-66, mir-80, mir-8186.2, mir-8201, mir-8209, mir-90, miro-1, mis-12, misc-1, mix-1, miz-1, mjl-1,
mlc-5, mlcd-1, mlh-1, mlk-1, mma-1, mmad-1, mnat-1, mnk-1, moa-2, moag-4, mob-3, mob-4, mog-1, mog-3, mog-4, mog-5, mog-7, mogs-1, mom-1, mom-2, mom-4, moma-1, mop-25.3, mpc-2, mpdu-1,
mppa-1, mppb-1, mppe-1, mpst-1, mpst-7, mpz-3, mpz-5, mrck-1, mre-11, mrg-1, mrp-2, mrp-4, mrp-5, mrpl-1, mrpl-11, mrpl-12, mrpl-15, mrpl-16, mrpl-17, mrpl-18, mrpl-19, mrpl-2, mrpl-20, mrpl-23, mrpl-28,
mrpl-32, mrpl-34, mrpl-35, mrpl-36, mrpl-37, mrpl-38, mrpl-39, mrpl-40, mrpl-44, mrpl-45, mrpl-47, mrpl-49, mrpl-51, mrpl-55, mrpl-58, mrpl-9, mrpr-1, mrps-10, mrps-12, mrps-15, mrps-16, mrps-17, mrps-18A, mrps-18B, mrps-18C,
mrps-21, mrps-24, mrps-25, mrps-28, mrps-31, mrps-34, mrps-35, mrps-6, mrps-7, mrps-9, mrrf-1, mrt-1, mrt-2, msh-2, msh-5, msp-52, msra-1, mstr-1, mtch-1, mtcu-2, mter-4, mtg-1, mtm-10, mtm-3, mtm-5,
mtm-9, mtr-4, mtrf-1L, mtrr-1, mtss-1, mtx-1, mus-101, mus-81, mut-15, mut-16, mut-7, mvb-12, mxl-2, myrf-1, myrf-2, mys-1, mys-4, mzt-1, nap-1, nape-1, nars-1, nas-10, nasp-1, nasp-2, natb-1,
natc-1, natc-3, nath-10, nbet-1, nbs-1, ncap-1, ncbp-1, ncbp-2, ncs-2, ndab-1, ndab-2, ndc-80, ndk-1, ndua-1, ndua-13, ndua-2, ndua-5, ndua-7, ndua-8, ndub-3, ndub-7, ndub-8, nduc-2, nduf-11, nduf-2.2,
nduf-6, nduf-7, nduf-9, ndus-8, nduv-2, nduv-3, ndx-4, ndx-6, ned-8, nefr-1, nemp-1, nep-26, nfi-1, nfx-1, nfya-1, nfyc-1, ngat-1, nhl-2, nhl-3, nhr-104, nhr-105, nhr-119, nhr-12, nhr-13, nhr-133,
nhr-134, nhr-142, nhr-154, nhr-156, nhr-182, nhr-184, nhr-190, nhr-191, nhr-228, nhr-237, nhr-249, nhr-255, nhr-256, nhr-3, nhr-34, nhr-47, nhr-48, nhr-49, nhr-50, nhr-56, nhr-57, nhr-58, nhr-65, nhr-66, nhr-68,
nhr-78, nhr-80, nhr-83, nhr-85, nhr-86, nhr-87, nhr-97, nhx-5, nhx-8, nifk-1, nipa-1, nipi-3, nit-1, nkb-1, nkcc-1, nlp-4, nmad-1, nmat-2, nmt-1, nobh-1, noca-1, noca-2, nog-1, nol-10, nol-14,
nol-16, nol-53, nol-56, nol-58, nol-6, nola-3, nono-1, nonu-1, nop-1, nos-2, nos-3, nosr-1, npp-1, npp-10, npp-11, npp-12, npp-13, npp-14, npp-15, npp-16, npp-18, npp-19, npp-2, npp-20, npp-21,
npp-22, npp-23, npp-24, npp-25, npp-3, npp-5, npp-6, npp-7, npp-8, npp-9, npr-23, npr-30, nprl-2, nprt-1, nra-1, nra-2, nra-4, nrd-1, nrde-2, nrde-3, nrde-4, nrsn-1, nse-1, nse-4, nsf-1,
nspc-17, nspf-1, nsph-1.2, nssp-71, nst-1, nstp-10, nstp-4, nstp-5, nstp-6, nstp-8, nsun-1, nsun-4, nsun-5, nta-1, ntl-11, ntl-2.1, ntl-2.2, ntl-4, nuaf-1, nuaf-7, nubp-1, nucb-1, nucl-1, nud-1, num-1,
nuo-1, nuo-2, nuo-3, nuo-6, nurf-1, nxf-1, nxt-1, nyn-1, nyn-2, obr-4, ocrl-1, odr-4, oef-1, oga-1, ogt-1, ola-1, oma-1, oma-2, ooc-3, oops-1, orc-1, orc-3, orc-4, orc-5, osgn-1,
osta-3, ostb-1, ostd-1, ostf-4, otub-1, otub-2, otub-3, oxi-1, oxy-5, paa-1, pab-1, pab-2, pabp-2, pafo-1, pak-2, pal-1, pals-22, pals-27, pan-1, panl-2, panl-3, pap-1, paqr-1, paqr-2, par-1,
par-2, par-3, par-5, parp-1, pars-1, pars-2, pas-1, pas-2, pas-3, pas-4, pas-5, pas-6, pas-7, pash-1, pat-10, pat-4, pat-6, patr-1, pbrm-1, pbs-1, pbs-2, pbs-3, pbs-4, pbs-6, pbs-7,
pcaf-1, pcbd-1, pcca-1, pccb-1, pcf-11, pch-2, pck-2, pcm-1, pcmd-1, pcn-1, pcrg-1, pcs-1, pcyt-2.1, pde-12, pde-2, pde-4, pde-6, pdhb-1, pdhk-2, pdi-2, pdi-3, pdi-6, pdp-1, pdr-1, pdtf-1,
pdxk-1, pelo-1, pen-2, penr-1, perm-1, perm-3, pes-5, pes-9, pfd-1, pfd-3, pfd-4, pfd-5, pfd-6, pfkb-1.1, pfs-2, pgam-5, pges-2, pghm-1, pgk-1, pgl-1, pgl-2, pgm-1, pgm-3, pgph-3, phaf-1,
phb-1, phb-2, phf-10, phf-14, phip-1, phka-1, phm-2, pho-11, picd-1, pid-2, pid-3, pid-5, pie-1, pif-1, pifk-1A, pifk-1B, pig-1, piga-1, pigb-1, pigm-1, pigq-1, pigx-1, piit-1, pik-1, pinn-1,
pir-1, pir-2, pis-1, pisy-1, pix-1, pkc-3, pkd-2, pkhm-2, plag-15, plc-4, pld-1, plin-1, plk-1, plk-2, plk-3, plp-1, plp-2, plrg-1, pmk-2, pmlr-1, pmp-3, pms-2, pnn-1, pnpt-1, pola-1,
pold-1, pold-2, pole-1, pole-4, polh-1, polk-1, polq-1, pop-1, popl-1, popl-7, pos-1, pot-1, pot-2, ppcd-1, ppfr-1, ppfr-2, ppfr-4, ppgn-1, pph-4.1, pph-4.2, pph-5, ppk-1, ppk-2, ppk-3, ppm-1.A,
ppm-1.D, ppm-1.G, ppm-1.H, ppm-2, pptr-1, pptr-2, pqbp-1.1, pqbp-1.2, pqn-20, pqn-21, pqn-27, pqn-39, pqn-41, pqn-42, pqn-48, pqn-51, pqn-53, pqn-59, pqn-68, pqn-70, pqn-71, pqn-80, pqn-87, praf-3, prcc-1,
prdh-1, prdx-2, prel-1, prel-3, prg-2, pri-1, pri-2, prk-1, prmt-1, prmt-5, prmt-9, pro-1, pro-3, prom-1, prp-17, prp-18, prp-19, prp-21, prp-31, prp-4, prp-40, prp-6, prp-8, prp-9, prpf-4,
prx-19, pry-1, psf-1, psf-2, psf-3, psme-4, psr-1, ptc-1, ptp-1, ptp-2, ptpn-22, ptps-1, ptr-2, ptrn-1, puf-10, puf-11, puf-12, puf-3, puf-5, puf-6, puf-7, puf-9, pus-1, pvf-1, pycr-4,
pygl-1, pyp-1, pyr-1, pzf-1, qars-1, R01B10.2, R01B10.7, R01H2.8, R01H5.2, R01H5.t1, R02D3.8, R02F2.1, R02F2.4, R02F2.7, R03D7.2, R03E9.7, R03G5.6, R03G8.4, R03H10.1, R03H10.6, R04A9.t1, R04D3.13, R04D3.14, R04D3.3, R04D3.t2,
R04D3.t3, R04D3.t4, R04D3.t5, R04E5.9, R04E5.t1, R04E5.t4, R04E5.t5, R04F11.2, R04F11.5, R04F11.t1, R05D3.3, R05D7.2, R05D7.3, R05D7.8, R05F9.14, R05F9.9, R05G6.18, R05G6.4, R05G6.5, R05G9.1, R05G9.3, R05H11.2, R05H5.3, R06A10.4, R06C1.10,
R06C1.4, R06C1.8, R06C7.2, R06F6.12, R06F6.13, R06F6.8, R07E4.3, R07E4.5, R07E5.16, R07E5.17, R07E5.7, R07G3.14, R07H5.12, R07H5.13, R08C7.12, R08C7.16, R08C7.17, R08C7.19, R08D7.4, R08D7.8, R08E3.3, R09B3.6, R09E12.9, R09F10.8, R106.6,
R106.8, R107.5, R10D12.13, R10E11.10, R10E11.9, R10E4.1, R10E4.9, R11.t1, R11.t2, R11.t3, R119.1, R119.3, R119.5, R11A5.6, R11A8.1, R11B5.3, R11B5.t2, R11D1.2, R11E3.1, R11F4.1, R11H6.2, R11H6.5, R11H6.6, R12C12.13, R12C12.5,
R12C12.6, R12C12.7, R12C12.8, R12E2.13, R12E2.17, R12E2.18, R13A5.16, R13A5.7, R13D11.4, R13G10.5, R144.16, R148.3, R148.4, R148.5, R151.1, R151.11, R151.12, R151.14, R160.11, R166.10, R166.2, R186.3, R186.8, R31.2, R31.6,
R53.11, R53.4, R53.9, R74.11, R74.7, R74.8, rab-1, rab-11.1, rab-18, rab-19, rab-3, rab-30, rab-39, rab-5, rab-7, rab-8, rabn-5, rack-1, rad-23, rad-50, rad-51, rad-54.L, rad-54.L2, rad-8, rae-1,
ragc-1, ral-1, ran-1, ran-3, ran-4, ran-5, rars-1, rbbp-5, rbc-1, rbc-2, rbd-1, rbf-1, rbg-1, rbg-2, rbg-3, rbm-12, rbm-25, rbm-28, rbm-3.1, rbm-3.2, rbm-39, rbm-42, rbm-5, rbm-7, rbmx-2,
rbpl-1, rbr-2, rbx-1, rbx-2, rcat-1, rcor-1, rcq-5, rde-1, rde-10, rde-11, rde-12, rde-2, rde-3, rde-4, rde-8, rec-1, rec-8, rei-1, reps-1, rer-1, ret-1, rfc-1, rfc-2, rfc-3, rfc-4
